Hypoxylon haematostroma: curated Gene Ontology annotations
Source: UniProt-GOA
Evidence codes: IDA direct assay

cellobiose dehydrogenase (acceptor) activity (molecular function, GO:0047735)
- cdhIIB (Glucose-methanol-choline oxidoreductase N-terminal domain-containing protein): enables, IDA PMID:21216904
